GO0003707 steroid hormone receptor activity
Rattus norvegicus, miEAA, miRWalk GO mature

microRNAs (3):
- rno-miR-27a-3p
- rno-miR-27b-3p
- rno-miR-290
